# altered Notch signaling pathway

Organism: Homo sapiens
Source: Rat Genome Database Pathway Ontology annotations
Evidence codes: IDA direct assay; ISS sequence or structural similarity; TAS traceable author statement

A Notch signaling pathway that deviates from what its normal course should be. Aberrant Notch signaling pathway has been implicated in a number of human cancers.

Genes annotated directly (6):
- HEY1 (hes related family bHLH transcription factor with YRPW motif 1): TAS PMID:12548545
- JAG2 (jagged canonical Notch ligand 2): ISS PMID:10079256
- DLL3 (delta like canonical Notch ligand 3): ISS PMID:12141422
- DLL1 (delta like canonical Notch ligand 1): ISS PMID:10079256
- NUMB (NUMB endocytic adaptor protein): IDA PMID:15492044
- NOTCH1 (notch receptor 1): ISS PMID:11900468

Further genes annotated to more specific terms (3):
- JAG1 (jagged canonical Notch ligand 1)
- PSEN2 (presenilin 2)
- NOTCH3 (notch receptor 3)

Identifier: PW:0000324
Parent terms: is a Notch signaling pathway; is a altered cell-cell signaling pathway; is a altered glycoprotein signaling pathway; is a altered signaling pathway pertinent to development
Child terms with annotated genes: altered Notch signaling pathway involving the main players (4); altered Notch signaling pathway involving the macromolecules modifying the main players (2); altered Notch signaling pathway involving promoters (1)
